Sendai virus (Z): curated Gene Ontology annotations
Source: UniProt-GOA
Evidence codes: EXP inferred from experiment; IDA direct assay; IMP mutant phenotype; IPI physical interaction; ISS sequence or structural similarity; TAS traceable author statement

GTPase activity (molecular function, GO:0003924)
- L (RNA-directed RNA polymerase L): enables, ISS

exo-alpha-sialidase activity (molecular function, GO:0004308)
- HN (Hemagglutinin-neuraminidase): enables, ISS

protein binding (molecular function, GO:0005515)
- P/V/C (C' protein): enables, IPI with UniProtKB:Q60680 PMID:24269682

negative regulation of NLRP3 inflammasome complex assembly (biological process, GO:1900226)
- P/V/C: involved in, IMP PMID:30021903

symbiont-mediated suppression of host JAK-STAT cascade via inhibition of STAT1 activity (biological process, GO:0039563)
- P/V/C: involved in, IDA PMID:11821064

symbiont-mediated suppression of host cytoplasmic pattern recognition receptor signaling pathway via inhibition of IRF3 activity (biological process, GO:0039548)
- P/V/C: involved in, IDA PMID:22532687

symbiont-mediated suppression of host cytoplasmic pattern recognition receptor signaling pathway via inhibition of RIG-I activity (biological process, GO:0039540)
- P/V/C: involved in, IDA PMID:29321315

symbiont-mediated suppression of host innate immune response (biological process, GO:0052170)
- P/V/C: involved in, IMP PMID:22532687

host cell cytoplasm (cellular component, GO:0030430)
- P/V/C: located in, EXP PMID:22532687; located in, EXP PMID:3026113; located in, EXP PMID:2171459

host cell cytosol (cellular component, GO:0044164)
- P/V/C: part of, IDA PMID:22532687

virion membrane (cellular component, GO:0055036)
- HN: located in, TAS
